Relations of Homo sapiens LTA in curated interaction databases, through Pathway Commons

LTA interacts with ABHD16A (IntAct/BioGRID) [PMID 32296183]; ACTB (BioGRID) [PMID 33961781]; ANKRD40 (IntAct/BioGRID) [PMID 28514442, 33961781]; ASPH (IntAct/BioGRID) [PMID 32296183]; BIRC2 (IntAct) [PMID 23815148]; CLSPN (BioGRID) [PMID 18922873]; CREB3 (IntAct/BioGRID) [PMID 25910212, 31515488]; DDX19B (BioGRID) [PMID 33961781]; EBF3 (IntAct) [PMID 33179750]; HDHD5 (BioGRID) [PMID 33961781]; HEATR6 (BioGRID) [PMID 33961781]; HSPA5 (BioGRID) [PMID 33961781]; KLF3 (IntAct) [PMID 33179750]; LGALS2 (BIND/IntAct/BioGRID/HPRD) [PMID 15129282]; LTB (DIP/BioGRID/HPRD) [PMID 7995952, 8621492, 9235946, 9317127]; LTBR (DIP) [PMID 8171323]; MAZ (IntAct) [PMID 33179750]; PIPSL (BioGRID) [PMID 33961781]; PLAGL1 (IntAct) [PMID 33179750]; PLAGL2 (IntAct) [PMID 33179750]; RFX2 (IntAct) [PMID 33179750]; RIPK1 (IntAct) [PMID 23815148]; SLC30A2 (IntAct/BioGRID) [PMID 25910212, 32296183]; TMEM237 (IntAct/BioGRID) [PMID 32296183]; TNF (DIP) [PMID 8171323].
LTA interacts with TNFRSF14 (IntAct/HPRD) [PMID 9153189, 9462508]; TNFRSF1A (BIND/DIP/BioGRID/HPRD) [PMID 1310388, 2170974, 8182064, 8288897, 8381494, 8387891]; TNFRSF1B (DIP/BioGRID) [PMID 1310388, 1328224, 8182064]; TUBA1A (IntAct/BioGRID) [PMID 15129282, 33961781]; TUBA1B (BioGRID) [PMID 15129282]; TUBA1C (BioGRID) [PMID 33961781]; TUBA4A (HPRD) [PMID 15129282]; TUBB (BioGRID) [PMID 33961781]; TUBB8 (BioGRID) [PMID 33961781]; UMOD (BioGRID/HPRD) [PMID 8323280]; ZBTB10 (IntAct) [PMID 33179750]; ZDHHC11 (IntAct) [PMID 33179750]; ZDHHC17 (IntAct) [PMID 33179750]; ZDHHC20 (IntAct) [PMID 33179750]; ZDHHC22 (IntAct) [PMID 33179750]; ZDHHC7 (IntAct) [PMID 33179750]; ZDHHC9 (IntAct) [PMID 33179750]; ZNF524 (IntAct) [PMID 33179750]; ZNF711 (IntAct) [PMID 33179750].
LTA is in a complex with LTB (CORUM) [PMID 9122217]; LTBR (CORUM) [PMID 9122217].